Organism: Homo sapiens
Source: Harmonizome dataset DisGeNET Gene-Disease Associations
Set type: disease
Association: gene-disease associations curated from genetic association studies
Measurement: genetic association by data aggregation from genome-wide association and other genetic association studies

Genes (12):
AKT1 ALAD BAP1 CST3 CSTB CTSL HES1 MLLT10 NF2 PGR PTEN SMO

Set: Angioblastic Meningioma
Link: https://www.disgenet.org/browser/0/1/0/C1527197
